GLTSCR2
Homo sapiens, Enrichr library huMAP

Set type: proteins that physically interact with the named protein or belong to its complex
Resource: http://proteincomplexes.org/

Genes (20):
- DDX21 (DExD-box helicase 21)
- DDX27 (DEAD-box helicase 27)
- DHX30 (DExH-box helicase 30)
- DKC1 (dyskerin pseudouridine synthase 1)
- EBNA1BP2 (EBNA1 binding protein 2)
- GZF1 (GDNF inducible zinc finger protein 1)
- IMP3 (IMP U3 small nucleolar ribonucleoprotein 3)
- IMP4 (IMP U3 small nucleolar ribonucleoprotein 4)
- LYAR (Ly1 antibody reactive)
- MPHOSPH10 (M-phase phosphoprotein 10)
- MRPS22 (mitochondrial ribosomal protein S22)
- MYBBP1A (MYB binding protein 1a)
- NOP16 (NOP16 nucleolar protein)
- PES1 (pescadillo ribosomal biogenesis factor 1)
- RBM28 (RNA binding motif protein 28)
- RPS5 (ribosomal protein S5)
- RRS1 (regulator of ribosome synthesis 1)
- STAU2 (staufen double-stranded RNA binding protein 2)
- TENT4B (terminal nucleotidyltransferase 4B)
- ZNF771 (zinc finger protein 771)
